SLC4A7 (Homo sapiens): relations recorded in MSigDB transcription factor motif sets

SLC4A7 has its expression controlled by AR; ESR1; FOXO4; GFI1; PITX2; RORA.